mir302c
Homo sapiens, Harmonizome dataset GeneRIF Biological Term Annotations

Set type: biological term
Association: gene-biological term associations from literature-supported statements describing functions of genes
Measurement: association by literature curation

Genes (8):
CDKN1A, MIR18A, MIR18B, MIR193B, MIR206, MIR302A, MIR302B, MIR302C
